Set: SH3RF1
Species: Homo sapiens
Database: Harmonizome dataset Pathway Commons Protein-Protein Interactions
Description: SH3 domain containing ring finger 1. This gene encodes a protein containing an N-terminus RING-finger, four SH3 domains, and a region implicated in binding of the Rho GTPase Rac. Via the RING-finger, the encoded protein has been shown to function as an ubiquitin-protein ligase involved in protein sorting at the trans-Golgi network. The encoded protein may also act as a scaffold for the c-Jun N-terminal kinase signaling pathway, facilitating the formation of a functional signaling module. [provided by RefSeq, Jul 2008] (NCBI Entrez Gene Database, 57630)
Link: http://www.ncbi.nlm.nih.gov/gene/57630
Set type: interacting protein
Association: protein-protein associations from low-throughput or high-throughput protein-protein interaction data
Measurement: association by data aggregation

Genes (469):
CLASP2, EIF4E2, TRPM1, SQOR, PPM1H, DDX47, DDX24, CPSF2, NAIP, PARP8, DPM1, SIAH2, PSMD2, ABRA, PGD, MAST4, FANCM, TNFRSF18, CYFIP2, KLC4, PRRC2A, PTPN14, KLC2, NRDC, KANK2,
SACS, RALGAPA1, ZFHX3, TNPO1, ATP5PO, TUBA4A, CTBP1, ZBTB18, RPRD2, SPATA31H1, TRIM32, RPL26L1, PDCD6IP, SAMD4A, DYNLRB1, RBM39, MUC3A, HADHB, NPTX2, MAGEB10, GSK3B, LOX, PML, ALPK3, ZC3H7B,
CRTC2, CEP170, KSR1, DUSP15, FRMD6, TBC1D22B, MAP7D1, BRWD1, PI4KB, SETX, RAG1, CENPV, MAP4K3, PPP2R3B, GRIP1, BRAF, KCNJ1, GEMIN5, PHF6, PAK4, RBM10, MIB1, KIAA0319, RPS16, MAP2K7,
NCKIPSD, PKM, HGS, RFX7, STK3, PDLIM4, PLEKHA5, SACK1B, FOXC2, CDK5RAP2, OBSCN, ABCA9, UBE2D1, DIP2B, ADNP, TPH1, ADAMTS20, SIPA1L3, CEP170B, TBL2, ZZEF1, MTREX, PHLDB2, MFHAS1, TBC1D5,
TRRAP, IMMT, EXO1, PPP2R5D, CBFB, PLEKHH1, SDHA, CDC42EP1, KIF1B, SAMD4B, BUB1, ITGAL, YWHAZ, PRG4, SNRPF, DMTN, MYO1D, KLF10, NAV3, MCTP2, YWHAQ, ANLN, ACTC1, PFKFB2, ZBTB40,
TPD52L1, LARP1, DENND1A, DDX51, NPC1L1, GTF3C4, DENND4C, CLASP1, ZC3H18, DACT1, ACACB, OPHN1, LGALS1, SH3RF3, CDK17, MAP3K7, GARRE1, LMO7, ETV3, VIPAS39, ATP5F1C, PITX2, AIFM2, AGK, YWHAG,
ZNF586, ABCB1, ARAF, FASTKD1, POLR3A, PKP2, IL16, RAD50, RPP30, EDC3, EPC1, ZNF354B, OTUD4, PTPN13, MED12L, TBC1D22A, RAPGEF6, FLNA, PAK2, SH3RF2, NAV1, HIRA, KIF1C, PIK3C2A, USP8,
PLOD2, MAGI1, ST6GALNAC6, H1-1, ERBIN, AJAP1, CFAP91, MCF2L2, RICTOR, YWHAH, ZNF106, NPR1, MIDEAS, H3-3A, DYNC1LI1, GFPT1, RPS2, ACACA, MTRF1, NOMO2, JUN, PRR11, CLSTN1, DNAJB12, NCOR1,
ETV6, MAST2, DDX6, FAF2, XKRX, HOXB5, R3HDM2, TRAP1, CDK16, CSMD2, SEMA6A, TEX2, HDAC7, NF1, GABRR1, SGO2, TNS2, UBTF, SORBS1, ZFP36L2, TANC2, PFDN2, USP10, ZCCHC8, MARK3,
RAB11FIP5, TNR, KIF20B, GIGYF1, FZD10, WNK1, DNAH8, BPTF, SHE, TBC1D4, CDC26, ELFN1, FAM117B, RBFA, AMPD2, SMTN, SEC11C, TSC2, NELFB, SLC25A10, TAF2, PSMA3, POLG, MAP3K9, WIPF1,
PUM1, AKT1, AGPAT1, FN1, PHF20, PALD1, H2AZ1, SH3PXD2A, KMT2A, AHNAK, SNX19, SHANK2, H2AC4, FZR1, AKT2, HCFC2, CBL, MRGBP, DIRAS2, SNRPD2, PLEKHA7, KIAA1671, HNRNPC, NELFA, MAPK9,
AP4B1, UBA1, RAB11FIP1, CNOT11, ARFGAP1, SERPINH1, BAD, BLTP3B, LCN12, VPS33B, CLEC11A, PTBP1, EXOSC1, ATP6V1D, PDS5B, LGALS7B, LIMS1, CAVIN3, KIAA0930, CDC25C, HK1, MAPK8, TXN, BAIAP2, TMPRSS11A,
HSPB1, MARK1, MAP3K5, TDG, DENND6B, REEP4, FERMT3, MAP2K1, USP54, SUCLG2, ZNF703, RPS21, MAP3K11, ARID5B, ARG1, RUNX2, TENM2, PPFIBP1, NFIL3, EPB41L3, TPP1, POP4, RASAL2, MUC5AC, MAX,
SMC6, DENND4A, LRP1B, RACGAP1, LIMA1, CCDC6, PPA2, UBE2D3, RRP1B, USP36, SBNO2, CDK18, LUZP1, WDFY3, TUBB6, SORBS2, STAM, RAF1, TRAK1, CEP55, KCNG3, HOXA10, IL1B, RUNX1, UBE2N,
PLA2G4A, GPR158, GIGYF2, KARS1, IGF2BP2, PDHA2, UBA52, KIF12, HSD17B4, FRMPD4, TRABD2A, NADK, AGAP3, SMYD4, PSMC1, MRPL14, PREX2, IRS4, PADI2, MATN4, YWHAE, MRTFA, MAP1A, ABCA1, SMARCA5,
INSM1, USP48, EP400, R3HDM1, ZNF541, NCKAP1, QPCTL, MAP2K4, EHHADH, CALCOCO2, HDAC4, MYO18A, TP53BP2, RPS27L, LBX2, CFL1, DHX58, CHAF1B, UBC, MAP3K1, ARID4B, SAMD9L, CYLD, TBC1D1, PPFIA1,
SHKBP1, KALRN, MAP3K10, RAB11FIP2, ZNF740, DENND3, NUP98, YWHAB, SHROOM3, BICRA, RBFOX2, CAMKK1, MTMR12, RTKN, BRD10, CNTN5, CKAP4, CROCC, CYP2U1, UQCRFS1, ATM, ERP44, CALD1, NCOR2, AHNAK2,
RAC1, CRTC3, MAP3K2, CYBA, XYLT1, FOXO3, SIAH1, MAP3K12, MARK2, GAPVD1, RIMS2, MAP2K2, PCBP2, RRM1, TUBB3, PRKAR1B, SUCLG1, ADAM15, SYNE1, SRGAP2, BAHCC1, CTR9, MYC, H2BC14, HDAC5,
YAF2, TTC28, IRS2, ABLIM1, PPIP5K2, RALGPS2, TUFM, SDF4, CNOT4, TMEM131L, ARHGEF2, C4A, CCM2L, DOCK11, FOSL2, CACNA1G, CSF1, MCM4, CDV3
